interleukin-1, type I, activating receptor activity
Gallus gallus, Gene Ontology annotations

Combining with interleukin-1 to initiate a change in cell activity via signaling pathways and mediated by adaptor proteins.

Identifier: GO:0004909
Synonyms: IL-1 type I, activating binding; IL-1 type I, activating receptor; interleukin-1 activating receptor activity; interleukin-1 type I receptor activity
Parent terms: is a interleukin-1 receptor activity
Aspect: molecular function
Evidence codes: IEA electronic annotation

Genes annotated directly (2):
- IL1R1 (interleukin 1 receptor type 1): enables, IEA
- IL1RL2 (interleukin 1 receptor like 2): enables, IEA
